Organism: Mus musculus
Source: Rat Genome Database disease ontology annotations
Evidence codes: IAGP association of genotype and phenotype; ISO sequence orthology

Genes annotated directly (1):
- Pax2 (paired box 2): IAGP from MouseDO; ISO from CTD; ISO from OMIM; 1 more

Disease: renal coloboma syndrome
A syndrome characterized by optic nerve coloboma and renal disease that has material basis in heterozygous mutation in the PAX2 gene on chromosome 10q24.
Identifier: DOID:0090006
Synonyms: CAKUT with or without ocular abnormalities; coloboma of optic nerve with renal disease; Coloboma-Ureteral-Renal Syndrome; CONGENITAL ANOMALIES OF THE KIDNEY AND URINARY TRACT WITH OR WITHOUT OCULAR ABNORMALITIES; isolated renal hypoplasia; Optic coloboma, vesicoureteral reflux, and renal anomalies
Parent terms: is a autosomal dominant disease; is a congenital anomalies of the kidney and urinary tract; is a kidney failure; is a coloboma; is a syndrome
